Limited jaw mobility
Homo sapiens, Enrichr library DisGeNET

Set type: genes associated with a disease
Resource: https://www.disgenet.org

Genes (9):
- EDNRA (endothelin receptor type A)
- GBA1 (glucosylceramidase beta 1)
- HSPG2 (heparan sulfate proteoglycan 2)
- LIFR (LIF receptor subunit alpha)
- MYH8 (myosin heavy chain 8)
- MYMK (myomaker, myoblast fusion factor)
- PHGDH (phosphoglycerate dehydrogenase)
- PSAT1 (phosphoserine aminotransferase 1)
- SF3B4 (splicing factor 3b subunit 4)
